Organism: Sus scrofa
Source: Gene Ontology annotations
Aspect: biological process
Evidence codes: IEA electronic annotation

Genes annotated directly (1):
- HHEX (hematopoietically expressed homeobox): involved in, IEA

Further genes annotated to more specific terms (118):
IL27 RC3H1 CD28 NMBR RASAL3 ZBTB7B VSIG4 SHH CLCF1 CD3E TNFRSF13C FOXJ1 TMIGD2 CD24 PTPRC IRS2 LOC110258578 ZP3 IL15 EBI3 CD22 LEP MNDA PLA2G2F CD1D
MIF IL12A IKZF3 ICOSLG TLR9 ARG2 MAPK8IP1 NFATC2 IHH LAPTM5 CD81 SOX11 ANXA1 FGF10 MZB1 FOXP3 TFRC LGALS9 CD274 STAT5A TNFSF9 STAT5B EPHB2 RIPK3 XCL1
VCAM1 SLA-DMB IL1A GPR183 GPNMB IL2RA IGFBP2 CSF1 DLG5 SLAMF1 GREM1 HHLA2 ATM LOC110255300 HAVCR2 PRKAR1A GLMN PLA2G2D ZP4 TNFRSF13B PTPN11 IL6 AHR IGF2 IL18
AIF1 VTCN1 TMEM131L TYROBP IL6ST PLA2G5 CSF2RB IRF1 PDCD1LG2 CD40LG NCK1 TRAF6 PLA2G2A KDSR IL1B PTPN22 JAK2 LOC100158069 SCRIB IL23A ARG1 TNFRSF1B OCSTAMP CD276 CTLA4
CD38 IL12B TYK2 A0A8W4FF84 IL21 PHF7 CD320 SASH3 CCDC88B CCR2 CD6 MEF2C ENPP3 CD74 AGER CSF2 TNFSF13 NMB

GO term: regulation of leukocyte proliferation
Any process that modulates the frequency, rate or extent of leukocyte proliferation.
Identifier: GO:0070663
Parent terms: is a regulation of cell population proliferation
Regulates: regulates leukocyte proliferation
Child terms with annotated genes: regulation of mononuclear cell proliferation (110); negative regulation of leukocyte proliferation (35); positive regulation of leukocyte proliferation (74); regulation of mast cell proliferation (1); regulation of osteoclast proliferation (5)
